L1CAM
Homo sapiens, miEAA, miRTarBase mature

microRNAs (24):
hsa-miR-1-3p, hsa-miR-124-3p, hsa-miR-1277-5p, hsa-miR-129-5p, hsa-miR-146a-5p, hsa-miR-16-5p, hsa-miR-190a-3p, hsa-miR-21-3p, hsa-miR-26b-5p, hsa-miR-3145-3p, hsa-miR-3192-3p, hsa-miR-335-5p, hsa-miR-34a-5p, hsa-miR-374a-5p, hsa-miR-374b-5p, hsa-miR-3924, hsa-miR-4762-3p, hsa-miR-493-5p, hsa-miR-5003-3p, hsa-miR-5011-5p, hsa-miR-503-3p, hsa-miR-5571-5p, hsa-miR-5580-3p, hsa-miR-656-3p
